Organism: Bos taurus
Source: Gene Ontology annotations
Aspect: molecular function
Evidence codes: IEA electronic annotation

Genes annotated directly (1):
- DHDH (dihydrodiol dehydrogenase): enables, IEA

GO term: trans-1,2-dihydrobenzene-1,2-diol dehydrogenase activity
Catalysis of the reaction: NADP+ + trans-1,2-dihydrobenzene-1,2-diol = NADPH + catechol.
Identifier: GO:0047115
Parent terms: is a oxidoreductase activity, acting on the CH-CH group of donors, NAD or NADP as acceptor
